Organism: Homo sapiens
Source: Harmonizome dataset MiRTarBase microRNA Targets
Set type: microRNA
Association: target gene-microRNA associations from low-throughput or high-throughput microRNA targeting studies
Measurement: association by data aggregation

Genes (284):
ABCA13, ABCB7, ACACB, ADAM33, ADAMTS4, ADAMTS6, ADGRL2, AGGF1, AGO1, AGTR2, AHI1, AKAP11, ALDH3B2, ALPI, ANKUB1, AP4E1, APBA2, APBB1, APBB2, ARL8B, ASB13, ATP10B, ATP6AP2, ATP7A, AVPI1,
BAX, BCL11A, BIK, BPGM, BTBD3, BTBD7, BTNL3, C1GALT1, CA10, CALN1, CAPN13, CCDC197, CCDC92, CCKBR, CCL11, CCL17, CCL19, CCL28, CCNC, CD300A, CD300LD-AS1, CDH20, CIDEA, CKLF, CLCN3,
CLSPN, COX7A2, CPA3, CPNE4, CPNE5, CRISP1, CSF1, CSTF2T, CTHRC1, CUL5, CXCL5, CYB5R4, DCK, DCP2, DCPH1, DIPK2A, DLG2, DLX6, DMRT2, DNAAF6, DNAH3, DNAJB4, DNMT1, DPT, DRC9,
DSG1, EML4, ENPP6, EPB41, ERICH5, EYA4, FAM81A, FBXO28, FBXW11, FCAR, FETUB, FLOT2, FOXN4, FSCB, FXYD2, FYB2, GDF9, GDNF, GFRA1, GLI3, GMPPB, GNAI2, GPHB5, GPR143, GSTCD,
GTSF1L, H2AZ1, HAVCR1, HEMGN, HEY2, HIF1AN, HLA-A, HLA-G, HMGB1, HMGB3, HMOX1, HRH4, IFT38, IGFBPL1, IGSF1, IGSF10, IL13RA2, IL21R, INHBA, ITGA5, ITSN2, IZUMO2, JMJD4, KCNJ16, KCNJ6,
KCNQ2, KCTD14, KDM1B, KHDRBS2, KIAA2013, KIF2C, KLF6, KLHL12, KLRC1, KLRK1, LACRT, LAMC2, LARP4, LCA5, LCN9, LEPROTL1, LHCGR, LIPC, LOXL1, LPL, LRP4, LYSMD1, MACROH2A1, MARCHF2, MAST1,
MATN3, MAZ, MCM10, MECP2, MEP1B, MKX, MORF4L1, MRPL28, MT-ND2, MT4, MTMR10, MTX3, MUC13, MYF5, MYOM1, NCKIPSD, NCS1, NDN, NIN, NLGN4X, NME5, NOL10, NONO, NOX4, NPEPL1,
NR3C2, NRAS, NTN1, NXPE3, OBI1, OR1A1, OSBP2, OSBPL11, PCDHA4, PCNX1, PDSS1, PDZK1, PIK3CA, PIK3CG, PKP1, PLXDC2, PNLIPRP2, PNPLA2, POU4F3, PPP1R3A, PPP2R3A, PRKAA1, PRKD3, PRNP, PROKR2,
PROX1, PSG2, PSG9, PTGER2, RAB3B, RAPH1, RASSF6, RBM8A, REDIC1, RFX3, RGMA, RHAG, RHOF, RHOV, RNF150, ROCK1, ROPN1L, RORC, RPIA, RTL3, RTN4, RUNX3, SAG, SARAF, SERAC1,
SESTD1, SIRT4, SLC12A7, SLC22A3, SLC22A5, SLC25A18, SLC32A1, SLC39A11, SLC6A19, SLC7A11, SLCO4C1, SMARCA1, SNAI2, SNRPD1, SOX11, SPINT4, SPZ1, SRSF10, SSR3, ST6GALNAC5, STEAP4, STON2, STS, SUMF1, SUMF2,
SYNCRIP, SYNE1, SYNE2, TACC1, TBL1XR1, TCF7L2, TEX13A, TGM7, TKTL2, TMEM14A, TMEM266, TMEM47, TMPRSS11A, TOM1L2, TOMM70, TPGS2, TPTE2, TRDN, TUBA8, TUBAL3, TUBG1, TXNIP, UGT8, UHMK1, USP33,
USP48, UTS2, VPS37A, YPEL1, YPEL4, ZCCHC2, ZDHHC15, ZDHHC17, ZPLD1

Gene set: hsa-miR-148b-3p
Link: http://mirtarbase.mbc.nctu.edu.tw/php/detail.php?mirtid=MIRT000295
